GO term: positive regulation of excitatory synapse assembly
Species: Canis lupus familiaris
Database: Gene Ontology annotations
Description: Any process that activates or increases the frequency, rate or extent of excitatory synapse assembly.
Identifier: GO:1904891
Synonyms: positive regulation of excitatory synapse formation; up regulation of excitatory synapse assembly; up regulation of excitatory synapse formation; up-regulation of excitatory synapse assembly; up-regulation of excitatory synapse formation; upregulation of excitatory synapse assembly
Parent terms: is a positive regulation of synapse assembly; is a regulation of excitatory synapse assembly
Regulates: positively regulates excitatory synapse assembly
Aspect: biological process
Evidence codes: IBA biological aspect of ancestor; IEA electronic annotation

Genes annotated directly (2):
- SEMA4A (semaphorin 4A): involved in, IEA
- VSTM5 (V-set and transmembrane domain containing 5): involved in, IBA; IEA
